ZNF777 (zinc finger protein 777)
Homo sapiens, ChEA3 tissue library, retina

Content: genes co-expressed with the factor in samples of this tissue

Co-expressed genes (300):
ZC3H3, PTPN23, NPRL3, NSMF, STX5, TADA3, GPR137, ASB6, OTUB1, SHARPIN, RNF26, SCYL1, PEF1, SLC35A4, LYPLA2, INTS15, DGAT1, MRPS2, TMEM222, ZBTB45, RAB1B, RNF123, PTDSS2, NCOR2, TMUB1,
RABGGTA, MLST8, PPDPF, POM121C, LSM10, HSF1, RAB11B, TMEM115, ATP5F1D, LAMTOR1, CDK2AP2, ZNF408, SSU72, SYVN1, SCAMP3, DAGLA, DNPEP, MEPCE, MUL1, BTBD2, VAC14, EEFSEC, AURKAIP1, PEX16, SGTA,
MIEN1, RFX1, DEAF1, CIZ1, DOLK, SCAMP4, ALG3, MED16, LRSAM1, MPV17L2, ARFIP2, BABAM2, DTX2, KRABD3, TESK1, RNF208, SART1, NDUFAF3, ZNF358, RNF181, HSPBP1, VEGFB, SNAPC2, ATP6V0C, SF3B5,
LHPP, ZFPL1, CDK5, CPTP, POM121, RNH1, TMEM141, CLPTM1, ABCB8, PRAF2, TKFC, AKR7A2, DNAJC30, PACS1, ZNF282, PEMT, MAP2K2, GORASP2, MRPL2, MRPL28, MON1A, COPE, SF3A2, NDUFS8, MAEA,
B4GALT3, FBXW5, R3HDM4, RITA1, RNF25, ZNRD2, ZNF319, RBM42, MYG1, PREB, TBL3, FIBP, BET1L, TMEM120A, ATG2A, SNX17, CHERP, ZFTRAF1, INTS5, PHPT1, POLR2J, ZNF414, SLC61A1, TBC1D13, BAG6,
FBRS, URM1, PRXL2B, FDX2, BAD, DNAJC11, GET3, ZNF574, PEX10, EPS15L1, MAP3K11, WDR24, UCK1, MRPL38, UBALD1, GFUS, ATP6V1F, MAP1S, RPL28, TRMT112, AMPD2, NUDT22, GPAA1, TMEM11, RPS15,
PPP1R11, NOC4L, MRPL41, MAP2K7, PSMB5, ADRM1, AGAP3, DNAJB12, SPHK2, TIMM13, PRDX5, ZNF524, DDX41, EPHX1, ANKRD13D, RNASEK, THTPA, CRAT, LRRC41, BCKDK, BRMS1, SLC2A8, CORO1B, SKIC2, MLF2,
BIN3, ERI3, JAGN1, FAU, SLC25A11, VPS28, B3GAT3, CNPPD1, XAB2, TXN2, YIPF2, SCAND1, MTX1, IP6K1, CCDC22, XKR8, YIF1A, SRM, MLLT1, C6orf136, CC2D1A, SSNA1, TEX264, DNAJC4, GPATCH3,
EDF1, MTMR14, RELA, EEIG1, PEPD, TRAPPC1, JOSD2, FGFRL1, RHBDD2, ZNHIT2, NFKBIL1, RAB5C, TBC1D22A, RNF4, ARL2, ORMDL2, FHIP2B, IMP4, CIC, MPND, SPATA2, PYGO2, SRA1, ATG13, TMEM143,
C1orf122, PNKD, MRPL12, UQCR11, GLI4, POLR2E, TAF10, RGS14, ELOB, SLC35B2, ZNF579, SHISA4, KIAA2013, PIERCE1, HGH1, WFS1, NAA80, RFXANK, MRPL55, ZNF865, B3GALT6, ZNF628, PAOX, PRR12, PEX39,
FZD9, TRAPPC9, GAMT, AP3D1, SLC25A23, FLOT2, NCKAP5L, RABL6, GALE, STUB1, EMD, NICOL1, CUTA, CCDC86, CUEDC2, SLC6A8, CREB3, GOT2, ZNF768, POR, AIP, TOLLIP, PGAP6, NDUFB10, LRFN3,
TFPT, BBLN, YIF1B, ARF5, CTDNEP1, SLC66A1, ATN1, VPS25, STYXL1, MIGA2, TRAF7, NRSN2, GPS1, SLC25A6, IDH3G, FIS1, NDUFA11, C19orf25, MCRS1, MOSPD3, ATG9A, RALY, SLC27A4, CCDC106, FBXL9P
